# tRNA wobble position uridine thiolation

Organism: Candidozyma auris
Source: Gene Ontology annotations
Aspect: biological process
Evidence codes: IEA electronic annotation

The process in which a uridine residue at position 34 in the anticodon of a tRNA is post-transcriptionally thiolated at the C2 position. This process involves transfer of a sulfur from L-cysteine to position C2 by several steps.

Genes annotated directly (1):
- B9J08_000230: acts upstream of or within, IEA

Identifier: GO:0002143
Synonyms: tRNA wobble uridine thiolation; wobble position s2U biosynthesis
Parent terms: is a tRNA wobble uridine modification; is a tRNA thio-modification
